chromosome passenger complex localization to spindle midzone
Macaca mulatta, Gene Ontology annotations

A cellular protein complex localization that acts on a chromosome passenger complex; as a result, the complex is transported to, or maintained in, a specific location at the spindle midzone. A chromosome passenger complex is a protein complex that contains the BIR-domain-containing protein Survivin, Aurora B kinase, INCENP and Borealin, and coordinates various events based on its location to different structures during the course of mitosis. The spindle midzone is the area in the center of the spindle where the spindle microtubules from opposite poles overlap.

Identifier: GO:0035853
Synonyms: chromosomal passenger complex localization to spindle midzone; chromosome passenger complex localisation to spindle midzone; chromosome passenger complex localization to central spindle; chromosome passenger complex localization to spindle equator; CPC complex localization to spindle midzone; CPC localization to spindle midzone
Parent terms: is a protein-containing complex localization; is a protein localization to cytoskeleton
Aspect: biological process
Evidence codes: IEA electronic annotation

Genes annotated directly (1):
- KLHL21 (kelch like family member 21): involved in, IEA
